GO term: GTPase inhibitor activity
Species: Gallus gallus
Database: Gene Ontology annotations
Description: Stops, prevents or reduces the activity of any enzyme that catalyzes the hydrolysis of GTP to GDP and orthophosphate.
Identifier: GO:0005095
Parent terms: is a enzyme inhibitor activity; is a GTPase regulator activity
Aspect: molecular function
Evidence codes: IBA biological aspect of ancestor; IEA electronic annotation

Genes annotated directly (3):
- RTKN (rhotekin): enables, IBA; IEA
- DGKI (diacylglycerol kinase iota): enables, IEA
- SLIT2 (slit guidance ligand 2): enables, IEA
